# LHPP

Organism: Homo sapiens
Source: miEAA, NPInter mature

microRNAs (22):
hsa-miR-369-3p, hsa-miR-486-3p, hsa-miR-612, hsa-miR-758-3p, hsa-miR-1909-3p, hsa-miR-374a-3p, hsa-miR-370-3p, hsa-miR-374b-3p, hsa-miR-3064-3p, hsa-miR-409-5p, hsa-miR-491-3p, hsa-miR-374c-5p, hsa-miR-217-5p, hsa-miR-1285-3p, hsa-miR-1207-3p, hsa-miR-362-5p, hsa-miR-765, hsa-miR-1224-3p, hsa-miR-608, hsa-miR-1306-3p, hsa-miR-431-5p, hsa-miR-6504-3p
